Organism: Pseudomonas aeruginosa PAO1
Source: Gene Ontology annotations
Aspect: molecular function
Evidence codes: IEA electronic annotation

Genes annotated directly (1):
- aruD: enables, IEA

GO term: succinylglutamate-semialdehyde dehydrogenase (NAD+) activity
Catalysis of the reaction: N-succinyl-L-glutamate 5-semialdehyde + H2O + NAD+ = N-succinyl-L-glutamate + 2 H+ + NADH.
Identifier: GO:0043824
Synonyms: succinyl glutamate-semialdehyde dehydrogenase activity
Parent terms: is a aldehyde dehydrogenase (NAD+) activity
